Organism: Caenorhabditis elegans
Source: WormEnrichr library Phenotypes WormBase 2018
Set type: genes associated with a phenotype

Genes (10):
rfc-1 T12F5.2 kbp-3 T08D2.5 uvs-1 tofu-7 K07F5.12 tbc-2 npp-1 ruvb-2

Gene set: rudimentary gonad WBPhenotype:0001825
